Organism: Mus musculus
Source: Gene Ontology annotations
Aspect: molecular function
Evidence codes: IBA biological aspect of ancestor; IDA direct assay; IEA electronic annotation; ISO sequence orthology

Genes annotated directly (1):
- Aoah: enables, IDA PMID:15155618; IEA; IBA; ISO

GO term: acyloxyacyl hydrolase activity
Catalysis of the reaction: 3-(acyloxy)acyl group of bacterial toxin = 3-hydroxyacyl group of bacterial toxin + a fatty acid.
Identifier: GO:0050528
Parent terms: is a carboxylic ester hydrolase activity
